# ZSCAN9 (zinc finger and SCAN domain containing 9)

Organism: Homo sapiens
Source: ChEA3 tissue library, cervix
Content: genes co-expressed with the factor in samples of this tissue

Co-expressed genes (300):
PRPF38B, ZKSCAN8, MTERF2, RSAD1, TCERG1, NEU3, EXOC8, ADAT2, FUBP1, AC011290.5, FBXO9, LUC7L3, HNRNPDL, ZBTB5, RBM12B, SRSF11, CIAO1, PNISR, CCNYL2, YOD1, ZFP62, ZNF749, ZDHHC23, EME1, UBE2G2,
NUFIP2, ZKSCAN8P1, ZBTB33, NR2C1, RANBP6, ARGLU1, DUTP6, ACAD11, FBXO43, SAGE1, RLIM, GLT8D1, DENND11, UBE2FP3, CDCA7, ZRANB2, SRSF1, AMIGO1, ZNF589, SUGP2, RBM26, METAP1D, CRYGS, CDYL2, RP11-562I5.1,
C20orf202, TEX56P, PTPRM, LSM11, PRKAA2, RP11-577H5.1, STOX2, ANKRD29, NSUN5P1, POLG2, RP11-192M23.1, AHSA2P, PTCD3, CPSF6, MAGOH2P, EPM2AIP1, PRKAB2, TAS2R5, NPRL2, RP11-546B8.6, ZXDB, METTL3, SH3GL2, RBAK, TLCD4-RWDD3,
PURA, TAS2R6P, RP11-203L2.3, PURB, SCO1, NBPF8, PAXBP1, MAT2A, KHDC4, VCPIP1, IL17RB, ZBTB26, FRG1FP, ACAD8, FNBP4, SHOX2, LETMD1, VN1R81P, PAN2, RP11-777F6.3, PTAR1, MRPS25, DIO2, FAM219B, NKTR,
ANAPC5, RNPS1, ZGRF1, IGIP, TRIM52, ASB14, HOXD10, NFE2L3P1, HARS2, CAPRIN2, RNPC3, ATG16L1, PNN, TRABD2A, RP11-266L9.3, USP32P3, RP3-468K18.6, AMER1, ZNF300, SNAP25, ZNF248, ARHGAP21, TMTC4, SLC5A3, UPF3A,
RP5-875O13.7, ZBTB34, RNF169, PDE6C, CKMT1B, FRG1GP, RP11-175P13.3, ZC3H11A, SETD6, ZNF852, PDCD2, RP11-474D14.2, CMTM4, VPS33B, VPS4A, SRSF2, AP000866.1, ZNF202, ZSCAN12, RP11-521C10.1, ZFC3H1, ZKSCAN4, CKMT1A, FAHD2A, GNL3,
MSTO1, ZNF831, TEX15, UNC5CL, KLHL31, BCL6B, MSANTD2, ZBED8, EIF2B1, POFUT3, TRMT13, RP11-536L3.4, ZXDA, THOC1, RP11-562I5.2, RAVER2, ZBED5, ATXN1L, SLC16A6P1, DCAF8, PRP4K, ZNF451, ETAA1, LUC7L2, ZBTB39,
ATP5F1AP10, MTX3, DHRS11, ERCC3, AC024560.3, ACSBG2, ZNF621, RP11-381E24.1, HNRNPA1P59, ZNF266, NAXD, ALG10B, RP11-326C3.16, AC013268.3, OTUD3, IP6K2, MYSM1, RP11-29H23.7, CDK5RAP3, PLEKHA8P1, EZH2, PMS2P3, WDR19, GOLGA6L9, TRIM44,
DDX42, ZIC5, GSTT2, SEC61A2, SYPL2, MKRN2OS, ALG9, RHOBTB1, RP11-318A15.7, AOC2, SLC35G1, USP45, NTAN1P2, DCAF4L2, OR1F12P, RP11-467H10.1, RP11-163E9.1, PHF7, PON2, RP11-835E18.4, MRPS30, FAM76B, RPS20P4, RAG2, AC013267.1,
CTA-246H3.11, PRPF39, C4BPB, PPP1R15B, TTC14, TLL1, SLC25A27, TRAF5, PABIR1, PANK3, RPS27P25, GOLGA2P5, NSMCE4A, KITLG, SLF1, PLEKHA8, DRC2, PTCD2, AC007386.3, TIA1, HNRNPH1, SLC2A11, UBA5, PKDREJ, TARBP1,
CREBZF, RPL32P3, AC006130.4, RP11-210N13.1, DDX17, ZNF602P, NUDT13, RBM6, RP11-568G11.4, KIAA1958, IGSF23, TBC1D3, PDE4D, PHF10, OR4F21, YTHDC2, ZNF678, RP11-573D15.1, IL11RA, AC024937.6, WDR59, MRPS18AP1, SEC31B, CDC7, CPB2,
LRP6, DMXL1, ZNF398, TCFL5, ZNF449, PPDPFL, SLC10A5, POGK, STK36, RP11-690I21.1, STRADA, ZNF767P, HSBP1L1, ZBED6, VAMP1, TTLL3, ZNF623, RUMY2, KLHL9, HNRNPA1P16, RBM33, PHOSPHO2, NFRKB, AK3P3, TTC17
